Transcription factor: HNF1A (HNF1 homeobox A)
Species: Homo sapiens
Database: ChEA3 tissue library, urinary
Content: genes co-expressed with the factor in samples of this tissue

Co-expressed genes (300):
SLC39A5, SLC22A11, ABCC6, SLC25A42, GPD1, APOE, KHK, HPN, SLC22A6, HNF4A, SUSD2, RENBP, USH1C, CDHR5, SARDH, PTH1R, RAB11FIP3, DDC, FN3K, AC009014.3, FUT6, ALDH4A1, PEPD, SLC6A19, HOGA1,
FAM151A, TTC38, PDZK1IP1, AMN, ALDOB, AGMAT, SMIM24, SLC34A1, ASS1, MSRA, ECHDC3, DPEP1, SCRN2, RBP5, TRPV4, SLC34A3, ASPDH, SLC7A7, HAAO, SERPINF2, SLC7A8, MIOX, PRODH2, LDHD, NAT8,
ACY3, GJB1, SLC7A9, HPD, SLC23A1, SLC22A8, SLC22A12, SLC13A3, TCN2, DECR2, FCAMR, PKLR, PC, GATM, HSD17B14, CHDH, ACSF2, ACY1, NHERF4, TMEM82, FOLR1, OGDHL, DAO, PRAP1, SLC13A2,
SLC39A4, TINAG, PIPOX, SLC67A1, TMEM174, SLC36A2, ENPP7, XPNPEP2, ECHS1, AZGP1, FBP1, RGN, CYP27A1, ANPEP, UPB1, ADM2, DOCK8-AS1, CRYL1, ACSM2B, AQP1, BHMT2, SHMT1, BHMT, ALAD, DHRS4,
ACOX2, GLTPD2, TKFC, ALPL, IMPA2, RTKN, AKR7A3, HDHD3, PDK2, SLC22A13, NAPSA, PROC, GLYAT, TST, ALDH8A1, SLC22A7, QDPR, ACP5, SLC17A1, CDHR2, CXCL14, PCK2, HAO2, PROZ, SLC43A2,
ACAA1, CES2, SUSD3, GPX3, PFN3, TMEM86A, CALML4, FOLH1B, CSDC2, TMEM176A, MACROD1, GRHPR, TMEM150A, CRYM, PBLD, SLC6A13, ACADS, SLC47A1, ESPN, KCNH6, GALM, ACBD4, SLC28A1, FMO1, C1orf115,
CLTRN, AGXT2, SPHK2, GSTA2, APOM, TMEM150B, SLC5A2, GHDC, ABAT, SLC5A10, DMGDH, PAH, ADGRG5, PCK1, GSTA1, PLG, AVP, ALDH6A1, MAOB, ALDH2, ACSM2A, FAHD1, SLC47A2, BBOX1, EPHX2,
ERICH4, GLYATL1, AOC1, NUCB1, MSRB1, SLC16A9, CLYBL, SLC5A9, COLEC11, LIME1, RIDA, KCNK5, TMT1B, CTXN3, ACE2, ACO2, SLC3A1, CYB5A, RAB3IL1, PCSK1N, SUOX, SUCLG1, CUBN, SMTNL2, EMX1,
MRO, ACOT2, SLC10A2, IGFBP4, CLDN2, FAAH, CHST13, DPYS, SAT2, ASB13, NAGLU, OGDH, AUH, ACMSD, DIO1, RP11-89K18.1, MLXIPL, ADI1, HGD, CYP4F2, BDH2, GLYCTK, GPT, SMPD1, RAMP3,
AQP7, BKGD, GCDH, NOX4, SLC30A2, GGT1, DDO, SLC5A12, CMBL, PRR5, OIT3, SLC23A3, AZGP1P1, ACAD10, HYAL1, LHPP, PLPPR1, CLRN3, CYS1, UGT3A1, KL, CA4, LAMTOR5, MYOM3, FCGRT,
SLC22A2, CD8B2, KCNAB2, CISH, STPG3, MAPT, TBC1D13, ALDH1L1, G6PC1, ENPP6, IDNK, PGPEP1, TSPAN33, HECW1, ACOT4, TMEM37, FTCD, AKR1A1, QPRT, NHERF1, DHDH, GBA3, MT1F, TNFSF12, DCXR,
GGACT, MTARC2, ENTPD5, ACAT1, CYP4A11, FABP1, CADM4, FXYD2, SIGIRR, SOD3, GLRX, THNSL2, SLC25A10, EHHADH, MT1G, GPAT3, ADH6, RAB11FIP5, SDSL, ECH1, MTHFS, UBTFL10, ACAA2, UBXN6, LGALS2
